# synapse assembly (GO:0007416)

Organism: Rattus norvegicus
Source: miEAA, GO Annotations indirect mature

microRNAs (16):
rno-miR-134-5p, rno-miR-132-3p, rno-miR-212-3p, rno-miR-206-3p, rno-miR-351-5p, rno-miR-376b-5p, rno-miR-10b-5p, rno-miR-181d-3p, rno-miR-26b-5p, rno-miR-21-5p, rno-miR-124-3p, rno-miR-144-3p, rno-miR-21-3p, rno-miR-26a-5p, rno-let-7d-5p, rno-miR-216a-5p
